Gene list: MGAT2
Species: Homo sapiens
Database: Harmonizome dataset Pathway Commons Protein-Protein Interactions
Description: mannosyl (alpha-1,6-)-glycoprotein beta-1,2-N-acetylglucosaminyltransferase. The product of this gene is a Golgi enzyme catalyzing an essential step in the conversion of oligomannose to complex N-glycans. The enzyme has the typical glycosyltransferase domains: a short N-terminal cytoplasmic domain, a hydrophobic non-cleavable signal-anchor domain, and a C-terminal catalytic domain. Mutations in this gene may lead to carbohydrate-deficient glycoprotein syndrome, type II. The coding region of this gene is intronless. Transcript variants with a spliced 5' UTR may exist, but their biological validity has not been determined. [provided by RefSeq, Jul 2008] (NCBI Entrez Gene Database, 4247)
Link: http://www.ncbi.nlm.nih.gov/gene/4247
Set type: interacting protein
Association: protein-protein associations from low-throughput or high-throughput protein-protein interaction data
Measurement: association by data aggregation

Genes (4):
- MYC (MYC proto-oncogene, bHLH transcription factor)
- UBC (ubiquitin C)
- TAF1 (TATA-box binding protein associated factor 1)
- MAX (MYC associated transcriptional regulator X)
